Mphosph8 (M-phase phosphoprotein 8)
Mus musculus, TransmiR v3, ChIP-seq

Level 1: binding at a predicted promoter (14):
- mmu-mir-101c
- mmu-mir-3099
- mmu-mir-5103
- mmu-mir-5136
- mmu-mir-6364
- mmu-mir-6546
- mmu-mir-675
- mmu-mir-6935
- mmu-mir-7005
- mmu-mir-7019
- mmu-mir-7217
- mmu-mir-7218
- mmu-mir-760
- mmu-mir-8105

Level 2: binding at a promoter supported by high-throughput data (2):
mmu-mir-191, mmu-mir-425
